Gene list: GOBP_REGULATION_OF_PHOSPHOLIPASE_ACTIVITY
Species: Mus musculus
Database: MSigDB 2026.2.Mm, GO biological process
Description: regulation of phospholipase activity
Exact source: GO:0010517

Members (7):
Hpca, Gna13, Ccn1, Pla2g5, Camk2b, Fgfr3, Fgfr2
